Organism: Homo sapiens
Source: ChEA3 tissue library, muscle
Content: genes co-expressed with the factor in samples of this tissue

Co-expressed genes (300):
TRAJ3, RP11-313C15.2, VN1R67P, RP11-57B24.2, KRTAP13-1, RP11-175I17.6, RP11-250H24.6, CTD-3187F8.15, LARP1P1, NUTF2P6, TEX44, RP11-438N5.4, COX6B1P3, BPIFA3, RP11-109N23.1, RP1-209B5.2, RP11-408I18.9, CIAO2AP1, ART2P, FCGR1CP, RP11-556O9.4, MTCO3P42, RP11-302K17.3, AKR1D1P1, RP11-239C9.1,
TBCAP2, METTL15P3, RP11-1036E20.7, RAB42P1, XXBAC-BPG181M17.5, RP11-467L13.4, YRDCP2, AC024937.4, MARK3P1, C3orf22, RP11-357G3.1, RP11-403D15.1, HIGD1AP16, RPL7L1P2, SLC47A1P1, RP11-4K3__A.3, RP11-697H9.5, RP11-1109M24.7, KATNBL1P5, TREML1, OR7A19P, AC018892.9, ZC2HC1B, ARR3, RP1-224A6.8,
RP11-115C21.4, RP11-71C5.2, ARF1P2, CTD-2518G19.1, RP11-236P24.1, PHB1P13, RP11-603B24.1, RP11-19N8.2, RP11-201O14.2, IGKV1OR2-1, RP11-169K17.2, RP11-416A17.1, CCNB1IP1P1, RPEP3, RP11-449H3.1, CICP5, AC018512.1, FCF1P1, RP4-620E11.4, GOLGA6L3P, ARF4P4, NUDT19P3, AC005488.11, BNIP3P25, RP11-155N3.4,
FERP1, BNIP3P11, RPL9P29, RP11-1042B17.4, RP11-73E6.2, MIX23P3, SPHAR, TUBB3P1, MLNR, AC005154.8, ABC12-47964100C23.1, TVP23CP2, WBP1LP7, RP11-460N20.4, CTD-2102P23.1, GARIN6, COX4I1P2, OR6V1, RP11-365D23.4, RP11-178D12.2, RP11-216N14.5, ZSCAN10, RP11-378J18.10, NUTM2HP, RPL36AP48,
LRRC70, SUMO2P16, RP11-456J20.1, RP11-458I7.1, DRICH1, LDHAL6FP, GCM2, ERICH4, NDUFB8P1, H1-8, TSNAX-DISC1, RP11-567O18.1, AC017078.1, RP11-505K9.3, TCF3P1, C12orf71, SETP6, CYLC2, SNRPGP5, ERVFRD-3, RPL21P32, LAGE3P1, RP11-110I1.5, GS1-165B14.2, CYP2A7,
FOSL1P1, AC005300.5, AC104304.4, PLA2G7, NANOGP4, DNAJC19P5, MTCO2P17, TPTE2P6, FMO9P, SFR1P1, RP11-379K17.9, GJB7, RP11-317B7.2, KLK7, CTB-75G16.1, PKNOX2, TTLL2, DUX4L32, RP11-885L14.1, AC124914.3, LY6G6E, RP11-807C20.2, RP1-272E8.1, RAD51AP1P1, AL355480.3,
SLC25A14P1, RP11-119H12.3, RP11-75A9.3, RP11-886H22.1, NIP7P3, MFRP, RP11-391L3.5, ELOA2, RP11-712B9.5, RP11-820K3.4, RP11-317N8.4, AC006026.1, RP11-24M17.5, TNFSF12-TNFSF13, RP11-162G10.1, NUTM2F, FLYWCH1P1, GAPDHP42, NUTM2E, AQP7P5, IL2RB, OR10AD1, MTND4P13, AC105402.3, CTC-451A6.5,
CTC-493P15.2, AC004754.3, RP11-65E10.1, PCDH8P1, CTD-2017C7.3, RP11-572F4.1, CFAP73, RP11-349G13.1, TRPC2, SALL4P5, BNIP3P42, SPDYE21, AC132008.1, RPL7P57, MPL, CHMP4BP1, RHOXF2, DEFA4, TEDDM1, NCOR1P3, RP11-331F4.4, MTND4P14, HS6ST1P1, DUX4L9, PPIEL,
RP11-638I8.1, SLC26A5, LST1, TFAP2E, RBMX2P3, RP11-3K24.2, SPATA12, RPL13AP17, CD300C, TM4SF19-DYNLT2B, PLPPR5, NET1, RP11-22B23.2, COL20A1, RBM11P1, CTD-2568A17.1, RP11-562I5.2, EIF4A1P8, RP11-241F15.9, RP11-411B10.4, PAX4, RAB41, SHISA6, ANPEP, RP11-927P21.4,
SOX10, FZD10, AC110615.1, AC124312.1, RP11-667K14.8, RP11-188C12.2, HTR5BP, KRTAP5-3, RP11-68E19.1, SLC5A8, RP5-1087E8.2, CFAP126, IGHVII-23-1, MPO, ANKRD20A2P, TNFRSF1B, LDB2, PPIAP19, RP11-79L9.2, CTD-2062A1.2, RP11-3J10.7, NKAIN3, RP11-410L14.1, CLRN1, HNRNPDP1,
RP11-166B2.1, CROCCP5, SCRT1, RP1-121G13.3, RP11-160N1.8, RBBP4P1, DEFA1, C1QTNF2, NXF3, SYF2P1, KRT25, CYP2T1P, AC012358.4, SLC39A2, NTNG1, RPL17P1, AC002542.2, RP11-801G16.2, USP26, SCNN1G, IL38, COLEC12, GNG2, AANAT, RASD1,
AC105399.2, TBC1D3I, SLC5A9, CAMP, RP11-271K11.1, OR2W5, DEFA3, EFCAB8, MADCAM1, SOSTDC1, KLF3P1, RP3-426I6.2, LPO, MICOS10P2, KCNK17, RP11-220I1.4, SPRY4, TYRO3P, SIPA1, LTB, CLIC4P1, AC060834.2, ZNF385A, CABP7, FUNDC2P4

Transcription factor: CEBPE (CCAAT enhancer binding protein epsilon)
